# Pc (Polycomb) (part 1 of 2)

Organism: Drosophila melanogaster
Source: TFLink, small- and large-scale evidence

Targets (6227):
CCT6, 4E-T, zetaTry, CG4313, CG14036, blp, Nct, Xpc, pelo, Desat1, CG7871, CG11345, Rok, scrib, Tim9a, PhKgamma-RA, CG34133, Pkc53E, ebo, CG2694, Cln7, shd, Alp9, tinc, CG5056,
CG18530, mnb, Sec61beta, alphaTub84B, Arts, CG15564, CG8837, flip, Ac3, CG31473, Vm32E, CG42833-RA, CG10175-RC, osi, CG31784, CG42263, Pdp1, fuz, beat-Vb, sls, Tengl2, Tango2, Cpr62Bb, GstE4, CG6000,
CG10947, Argk1, upSET, Alg11, Nlg3, Dgat2, Socs16D-RA, Gfrl, Pex11c, CG33725, Sema1b, sti, siz, Yip1d1, drd, CG11362, galectin, CG42389-RF, HnRNP-K, CG10517, CG43689, Acsx1R, pr, yrt, CG11562,
bin3, Prosap, Herc4, CG13114, AhcyL1, GlcT, dco, CG10353, Iswi, Shmt, Grx5, CG42245-RA, Dref, CG13154, jog-RB, CG5742, Rtnl1-RD, ATPsynC, Nup54, tin, Hem, Mmp1, CG10934, Tim17a2, fra,
hep, eve, CG2164, cno, pths, CG17385, Ip6k, Abp1, CG13897-RA, Scsalpha2, CG9331, CG11714, CG4042, spg, BubR1, gkt, Itgbn, RpL40, Vml, Dpit47, CG15020-RA, Tpi, qkr58E-1, drongo, Ube4B,
CG4658, CG12020-RA, CG46311, CG13982, RfC38, atl, Nup93-2, pad, CG16970-RA, Sox15, Pgant5, CG43401, mst, CG33467, Rdh1, CG3862, fipi, gogo, CG7369, CG9784, Dhpr, rhea-RA, CG15484, f, tra,
CG5577, CG9967, CG7115, Rpp21, Uch-L5, CG13775, Asx, RpL7, CG13707, lva, CG9948, Cdc37, Rpt6, Rab11, CG31709, Chd64, CG11601, epsilonCOP, CG12075, Atac3, COX5A, sea, CG17612, IFT52, Tg,
CG12948, Pvr-RA, EMRE, Gclc, mu2, su(f), NUCB1, P5CDh1, Hmbs, CG15480, CG7139, CPT2, CG8010, CG18744, eyg, CG5756, CG12177, CG13024, Mdh2, CG12728, CG8036, SP1173, NaCP60E, CG15117, RpL37-1,
CG2685, l(2)gl, TepIV-RA, CG11741, Ilk, CG1809, CG6695, prod, CG10019, sima, CG7432, bru-2-RE, l(1)G0196, msk, CG34359-RC, Atf-2, Ccdc39, KCNQ-RE, FRG1, Bicra, CG11700, mRpL19, Pura, Alp12, CG2159,
CG43106, Sys1, CG10257, D2hgdh, CG42847, BHD, Sting, Alh-RI, CG12826-RA, CG33946, CG12911, ovo, dnc, Rab35, RecQ5-RB, Nna1, Graf, CG2202, CG10433, cpb, cib, CG11859-RA, Caf1-180-RB, CG11537, CG5493,
TkR86C, CG6184, Smg5, enc, lab, dsh, mRpL3, His4:CG31611, CG10355, pen-2, CG5510, CSN8, gcm, Mat1, CG12920, CG12219, p53, beat-IIa, lobo, kto, Sox102F, Cyp313a2, DEF8, CG9676, Vajk3,
Sfp87B, CG11414, CG3552, CG31808-RC, ave, CG4962, Ucp4A, CG12138, Rab18, BOD1, scramb1, srp, Der-1, Sc2, lute, vis, js, CG33465-RB, Ptp69D, rgn, Fkbp12, CG32345, MP1, Fadd, mt:ND6,
lace, COX7C, RabX1, CG13084-RA, Rab11-RB, Doc3, FoxK, Lpt, Bap60, DCP1, l(2)tid, hbs, mRpL46, Pop2, gdl, CG15213, SC35, CG34138, CG12818, Nt5b, CG34212, Rack1, Dyrk2, gammaSnap2, Rb97D,
HP1D3csd, psq, SLIRP2, Hmt4-20, Cip4, MED4, Vps39, ldd, Pex19, BORCS6, Hcs, kirre, CG3225, SRPK-RA, htl, Mppe, Sos, 825-Oak-RB, CG2772, CG2147, bru-3-RA, CG9674, Larp4B, Zip48C, p190,
Sym, Top3alpha, Tmf, eEF1delta, Tpr2, CG12902, CG34386, Rchy1, CG15456, CG10948-RB, CG18622, lectin-37Da, CG6547-RA, CG33523, CG11791, mEFG1, zda, CG8173, Fili, CG46339, CG4612, ERR, btn-RA, CG1888, CG3253,
verm, CG34454, chr2L:11486634..11486740, CG15535, CG34189, CG34038-RB, CG13036-RA, Nup98-96, Anp, Saysd1, Adk3, Coa8, Cpr65Ay, Fgop2, CG31381-RA, BcDNA.GH09358, Prip, Ddc, NELF-B, CG42741, CG10405, CG34357, CG8372, Prosbeta2, cact,
p130CAS, Map60, nab, CG15814, CheB93b-RA, CG34460-RA, dpr5, CG4080, CG5653, Hex-A, asf1, gsb-n, CG11267, D19A, Lcp9, Lgr1, fs(2)ltoPP43-RA, CG13297, RpL17, CG42784, ana1, Pxt, Kyat, CG1896, p130CAS-RA,
Fibp, PQBP-1-RA, CG4294, olf186-M, yem, ci, Fur1, CG14406-RA, ebi, Dsp1, Not1, CG30094-RA, alien, Elba3, CG11470, blow, SLO2, CG33116, Su(var)2-HP2, Sec63, Hr3, CG32428-RA, Ir-RC, CG8360, Ir48b,
Acp76A, mAcon2, toy, CG31221, Amnionless, Klp68D, Mmp1-RD, CG6333, Cyp6a19, ND-ASHI, ZnT41F, cmet, Nup358, Mgtor, CG18135, HIP, skd, CG44325, TfIIA-S, CG13045, CG17234-RA, Mgstl-RA, Got2, CG15172, tgo,
COX5B, CG11123, Hil, Dbct, Pink1, ND-B14.5B, Drep-2-RC, CG13226-RA, CG7884, Psf3, lin-52, CG7963, onecut, Psc, CG10347, Pax-RF, shv, CG8097, Psa-RA, Vps4, tow, CG13226, CG5704, gwl, vls,
DIP-kappa, so, nod, CG17698, Dhc93AB, CG14965, His1:CG33807, Gcn2, Adgf-A, TTLL5, Rpn12, PH4alphaSG2, kirre-RA, Mrtf, MAGE, tx, Gpo2, CG43784, CTCF, mRpL18, CG5953, CG42305, stj, CG11085, Mgat1,
5-HT2B, mei-S332, CG15432, CG9304, ctp, Ih-RF, HmgZ, CG9515, CG34038, gs, CG17124, Or22a, Sirt2, tplus3a, Tak1, Apl, CG4497, crol, CG30222, l(3)82Fd-RG, CG5781, FASN1, Mo25, CG3635, cos,
CG18731, Nsf2, Chc, Spt20, east, UbcE2H, CG33203, Osbp, CG11779-RA, pre-mod(mdg4)-Y, Pa1, PpD3, NdufA3, E5, IM18, dpy, mxc, CG13058-RA, milt, Epac, mor, CG9837, Eglp4, Rnp4F, Itpr,
scaf, Vha36-1, Nop17l, Rad51D, CG9030, Drsl1, ACXB, RpS15Aa, Eph-RC, Cda5, CG17343, RpS7, Ddr, Gas41, Rheb, ACSL1, Marf1, vnd, CG11168-RA, CG8312, sba, RpL13A, CG2852, CG42390-RB, CG33474,
ldbr, Xrp1, Reg-2, Ldh, Fkbp39, CG34178, Lim1, Teh3, CHES-1-like-RB, Trmt61, dve, CG6040, pod1, CG13300, RpS6, SERCA, CG5715, Dhc64C, Tk, CG34415-RC, Prosbeta2R2, Targ1, CG10859, Ubi-p63E, Polr2M,
CG4440, Gug, Arl5, nudE, Sr-CII-RA, CG5767, CG40006, dpr3-RA, Spn28Db, tlk-RC, sax, CG9752, Pym, mfas, SmF, SdhBL, Drsl6, ko, ox, fab1, Ptp61F, CG46312, CG10898, mmy, CG3368,
wb-RB, modSP, S, awd, Crk, BcDNA.GH06032, ssh, pst-RE, Snmp2, RpS10b, ACC, RpL3, ssp2, Rop, Dhfr, Elp6, Arpc3B, CG9485, Gs2, CG4459, grim, CG15528, TTLL12, Ssu72, twy,
CG18249, l(3)05822, Mdr49, CG12402, CG7006, CG6891, CG10353-RD, CG11426, CG9150, EloB, TwdlG, cert, COX6B, CG16779, mib1, Ptth, rho-7, FoxL1, CG15117-RC, mwh, Ino80, Ggamma1, Ehbp1, CG42675, pds5,
Hacd2, Ir48c, CAP, Rbf, Galphaf, hppy, superdeath, ref(2)P, Mul1, bys, IP3K1-RA, CG5885, GLaz-RA, Mpcp2, CG4770, CG42390, Cals, Ir56b, Pbp95, CG14696, Bx42, Vap33, da, Mettl3, dbeta3GnT,
Unr, Nurf-38, tai, Ac76E, COX7AL2, CG5191, CG42271, Ir75a, CG14292-RA, tHMG1, Dgp-1, beta4GalNAcTB, mdu, lov, Cyp305a1, Dhc36C, Pex1, CG13058, otp, CG6994, CG45049, l(2)37Cd, CG13904, nej, flap,
Sox100B, hlk, Vps36, tea, pre-mod(mdg4)-I, Vha36-2, Lmx1a, SF1-RA, CG4374, CheA56a, Cerk, ball, Nuak, c12.1, CG14569, Dci, Grp170, RpL18A, Bcat, Pgm2a, CG18368, CG31729, CG13047, dpr3, CG3776,
LPP-like, CG34213, CG6254, CG8001, ss, ana2, Hexo2, gprs, CenG1A, wnd, CG7742, spz, ecd, CG10979, Oga, eIF4A, Dso2, path, CG30108, TfIIEalpha, PGS1, CG5676, ng3, CG10570, Mitf,
Cul4, chm, PGRP-LF, CG14564-RA, bocks, CG1648, CG1309, LpR1, apt, CG14960, bnl, CG14131, Su(var)205, CG42833, hd, CG7557, ana, CG14591, PolE4, robl62A, l(2)gd1, CG6310, mms4, His3.3A, CG32549-RA,
Bet3, CG14613, NijA, prc, TAF1C-like, unc-13, CG14932, E23, Spn100A, CG5913, CG34417, CG9760, Nelf-E, P5cr, Pburs, trn, Proc, CG2065, rdo, CG6330, 1, Ntf-2r, mav, CG15042, Pgd,
bsk, Psi, E(bx), CG3955, CG15922, CG31705, mus101, Fife, Slip1, Eaf, CG13513, alpha-Est8, CG17230, SPoCk-RC, pre-mod(mdg4)-K, Lrr47, CSN3, abd-A, CG13949, Nuf2, erm, kel, IPIP, Gp93, CG8950,
CG14566-RA, bab2, jar, CG4896, CG5151, Hsp68, CG31038-RC, sced, SC35-RB, SmD3, Pcif1, bbg, hoe2, CG3335, CG34005-RB, pip, DnaJ-60, Rgl, CG32713, jumu, CG12438, Acat1, Caf1-55, pb, epsilonTry,
rdx, CG7778, AOX3, NFAT, Top2, mRF1, Ing3, sgl, Ote, Srg3, CG5800, Ih-RH, Bap170, bdg, RpLP0-like, Meltrin, Sgs5, CG6788, CG31626-RB, RpL28, Axn, CG16888, scaf6, CG6707, REPTOR-BP,
p115, sinah, Taf8, CG18135-RC, Membrin, Prosalpha4T1, WUN-like, Ugt303B2, Ir94f, CG17667-RB, Tdg, CG34011, Pde8, Ac78C-RA, CG42554, Pop1, Ilp4, CG31663, CG1146, Dic1, CG32182, pnr, l(1)G0320, CG31482-RA, eg,
omd, glec, CG42775-RA, CCT2, E(spl)m3-HLH, Dolk, ova, CG42688-RA, Appl, Ubx, inc, Tig, salm, AlstR-RB, fog, CG16989, CG13073, Uba2, CG11963-RB, gudu, scu, Idh-RC, Rlip, Trxr1, Rbp2-RB,
Dd, CG7049, CG4239, Tip60, Got2-RA, CG31041, Cyt-c-d, CG31415, CG1572, nclb, CG18213, Sdr, CG14411, nrm-RA, CG34112, CG7800, CG11537-RA, moody, BBS1, 5-HT7, Asap, CG31063, CG5787, CG13169-RA, CG13807,
tj-RB, Sik3, Ibf2, AdipoR, CG17350, Jon66Ci, Pif1A, neur, Nep4, saturn, CG11825, IntS4, trc, CG4332, NKAIN, nerfin-2, Mtp, Prp5, IKKepsilon, Wbp2, CG16890, sns-RA, pre-mod(mdg4)-X, CG40045, mtgo,
PCNA, CG11935, DmsR-1-RA, Syx1A, CG14572, ro, Ahcy, Vps20, Gsc, XNP, Tusp-RC, CG13531, mol, Mvl, CG3594, Obp47b, asrij, nau, eRF3, CCAP, CG16813, CG7523, CG6928, CG32141-RA, BcDNA.GH04637,
CG9302, r-cup, emc, Daxx, Ih, spag, RpS28b, Ir76b, CG7881, CG33995, Snoo-RD, CG9406, mud, CG13920, Nxf3, unc-13-RB, Vha68-2, CG13339-RA, CG40045-RA, yps, CG7985, CG1835, CG15269, Vmat, CG10669,
Hecw, CG32762, CG30398, orb2, Ravus, CG4496, CG31041-RA, Oatp33Ea, Adgf-B, Drat, CG13751, eEF1gamma, Gp210, CG14892, RpS14a, hrg, CG43063, CG2493, Sec16, La2, CG14610, RhoGDI, rn, sec24-RA, Drip,
Rrp4, CG12607-RC, form3-RA, CG33941, CG4438, CG15120-RA, Tsp42Ee, CG7600, CG9636, CG30492-RE, CG12236, CG42758, Skel, Prx6005-RA, CG3793, Las, CG4101, tkv-RC, Mst36Fb-RA, Pph13, tapas, CG34126-RB, Atg5, HHEX, CG12155,
chrb, kdn, Cse1, Eip63E, CG18262, CG9920, Axs-RB, CG34162, CG9098, CG12112, rdgA, Cpr64Aa, Mau2, tj, katanin-60-RA, CG18469, Ugt302C1, CG3163, CG3437, Lst, Gr28b, Nepl8, crb, CG46385, RpS28a,
Rim2, mrj, aralar1, CG34150, CG30109, Argp, CG43367, Grasp65, CG8064, verm-RC, CG4853, Doa, Trap1, wor, cpx, Mpp6, CG7781, l(2)05714, CG7255, Patj, Hey, CG32298, CG30387-RG, dpr18, CG8004,
CkIIbeta, RpL22, Rox8, fj, CG4984, CG34215, CG7011, robo3, Sxl, Syx13, Zwilch, CG31033-RE, spi, CG6044, Nopp140, GlcAT-S, Clic, CG16956-RA, CG13218, CG7168, Dlc90F, Hand, atk, CG11356, CG4856,
Mst36Fb, obst-F, Madm, RhoGAP18B, dan, CG42392, bbg-RC, MEP-1, Scr, Ance, CG10469, CG3386, nebu, eIF3h, CBP, CG4069, CG12214-RB, aKap4, CG14764, AlaRS-m, tsh, TfAP-2, RpL12, CG15130, CG14398,
CG42286-RA, CrebA, beat-IIIc, CG32832, CG13042, CG14762-RA, CG31287-RA, Rpn10, Alp13, jvl, TTLL4A, CG13970-RA, Fst, luna, CG11777-RA, SpdS, CG8187, Cyp6g1, mei-38, pre-mod(mdg4)-AE, CG15561, side-V, Dab, mfrn, CG4822,
CG18343, fs(2)ltoPP43-RB, Ptip, CG32377-RA, Rh50, Nup62, grp, tfc, CG32708, gny, CG7715, CG8810, Arfrp1, pita, CG34454-RA, pkaap, Hsp22, CG16995-RA, Dyrk3, CG42674, EMC6, CG11779, toc, CG17142-RB, CG13917,
grh, Drp1, CG17768, CG17734-RB, CG6094, rdo-RA, DIP-eta, Polr3C, CG1812, mthl13-RC, ArfGAP1, Rip11, PIG-K, Hip1, CG18568, GYC, dsb, HP5-RB, mino, pain, CG31088, sinu, CG14321, Stat92E, Rme-8,
knk, Idgf4, Dek, dgo, CG5402, sta, Teh2, sw, Fatp1, mamo, CG46304, Pdi, mag, CG2280, pre-mod(mdg4)-B, CG34371-RA, CG14668, GNBP3, CG6912, CG2186, Papst2, CG10749, lin-28, CG16718-RB, pbl,
ND-75, Zmynd10, CG34033-RA, Sod3, Col4a1, Lasp, Nulp1, CG33775, l(3)73Ah, fwe, CG45087, Rbp6, Gprk2, Pbp45, Rac2, hfw, CG5131, Prim2, LPCAT, Cnb, CG10943, CG10948, CG33056-RE, Akt, P5cr-2,
CG32452-RB, FucT6, Tsp29Fa, CG32428, MAPk-Ak2, ras, Alp4, Pgant1, Tsp96F, sl, CG1275, CG5946, CG8736, CG2993, CG1910, VhaPPA1-2, Timp, stck, CG13245, CG12448, snf, CG30427-RC, CG44037, Cpr30F, CG8861,
Caper, Brd7-9, CG33111, Gba1b, CG11905-RJ, vig2, CG9902, SsRbeta, Spt-I, CG43317, CG33453, Vha100-3, Alh, ncd, CG6230, vsg, Oscillin, CG10283, Idh, vir, PolZ2, CG34203, pre-mod(mdg4)-E, Hsp70Ba, TORIP,
Ir75b, Muted, CG15250-RA, CG14191-RA, lncRNA:noe, GLaz, mfas-RK, CG34339-RB, KP78b, CG14950-RB, alka, alpha-Man-Ia, cyp33, Vha68-1, CG9084, Smvt, flfl, CG13810, mthl13, CG31342, mthl2, Oli, CR14117, CG43386, MESR4,
rux, CG12909, CG31123, CG12768, CG14402, Dlic, eIF6, HipHop, CG13086, scf, Dcp-1, chinmo, Oseg2, CG18599, Nse4, shep, CaMKII, CG8249, GCS2beta, Galphao, Rab32, kug, Pp4-19C, Gycalpha99B, CG42740-RA,
CG6055, z, CG10026, CG1840, CG4467, senju, Tfb1, Pcyt1, CG12065, l(3)07882, Rbcn-3A, nemy, Nmt, CG31087, Myb, CG13877, Moca-cyp, CG3085, ReepB, Ntan1, subdued, CtBP, cysu, kek6, CG13003,
CG5888, msl-1, GlnRS, pre-mod(mdg4)-V, Rbpn-5, aux, CG11035, CG9702, Trf2, fd102C, ScsbetaA, CG33960-RB, Nepl16, LysX, Wnk, CG15594, CG12772-RA, Spase22-23, HDAC4, ATP6AP2, gh06087, CG1299, eIF2gamma, Ir60a, Npl4,
ec, l(3)80Fg, Dis3l2, Ask1, GstE12, Eb1-RA, lds, CG31126-RA, mRpS29, Use1, Klp64D, Dad, CG12010-RB, Gbeta13F, obe, bgm, CG15211, cana, wrm2, CG7675, eIF3f1, dpr1, Syb, CG1172, Paip2,
dpn, FLASH, tth, CG11777, tkv-RA, Ankle2, Usp1, CG11413, Poxn, Gs1l, Eato, Dif, Sec5, CycC, CG5478, CG32647, hdm, Rat1, CG11892, His3, CG17325, tadr, sn, RpS19a, CG6574,
CG11872-RA, NTPase, CG31751, Chpf, Df31, Glut1, Ns3, Vps16A, Fer2LCH, Ythdf, Jarid2, PPP4R2r, hig, Cbp20, CG3407, eEF5, CG3448, CG31468, CG34290, Oct-TyrR, Tpc1, CG17209-RC, aop, eIF4E1, CG42319,
Cht11, eIF3a, Spn88Ea, CG7394, Syn2-RE, Sce, N, Tre1, U4-U6-60K, CG32772, WASp, aPKC, CG13919, Mst84Db, C3G, CG17090-RA, Osi18, CG3097, Tl, CG34342, atlas, blanks, CG6299, ths-RA, CG12951,
CG32679, TM9SF3, Ggamma30A, Tbce, CG32554, Vta1, pre-mod(mdg4)-AB, Ntmt, CG13055, UGP, CG9175, CG10340, RpL31, kon, ND-B22, CG42402, Wdr81, magu, CG15395, dar1, CG32181, Caf1-180, homer-RB, Pus10, Cpr72Ea,
CG8568, ClC-b, hyd, sgg, Kul, Rsph4a, Ugt35C1, RpL15-RB, wit, CG8197, CG16800, CG11885, Fsh-RB, CG6607, Prp8, CG4892, Non3, CG13228, Sp7, CG7166, CG13841, vkg-RA, pre-mod(mdg4)-O, CG6664, Sec20,
Atx2, Esyt2, CG32039-RA, blot-RB, vap, Syn2, Elp5, form3, CG12986, CG30492, RpS2, Cyp313a5, Usp15-31, CG12826, Asator, DIP2, Oatp33Ea-RA, GluRS-m, Elp2, Tapdelta, Zyx, CDase, ND-SGDH, Lpin, crp,
SecCl, cue, inv, lilli, Nipsnap, nAcRbeta-21C-RB, Cyp301a1, PAN3, Kank, CG13912, shi, CG30053, IKKbeta, C15, Tim10, Cpr, Nin, step, CanB2, CG5805, CG12077-RA, lectin-28C, CG10949, Nubpl, mub,
tll, CG46308, CG13506, fkh, Vps20-RA, Cda4, kairos, Rh3, CG6972, blw, CG13088-RA, CG1421, CG43062-RA, Idgf5, CG15617, Cpr50Cb, CG10738-RA, BtbVII, X11L, CG16936-RA, CG1529, CG12984-RA, Dhod, eya, CG9877,
Unc-115a, Cdk4, Pepck, DNAlig1, s-cup, CG12880, CG2321, wde, CG11396, Bdp1, CG18213-RB, hid, H2.0, CG30346, CG31371-RB, lectin-37Db, Cul1, SREBP, Su(var)2-10-RI, PK2-R2, Dip-B, CG12974, CG4860, CG15011, CG1695,
stl, Hph, cg-RF, CG15165, CG17249, pre-mod(mdg4)-C, CG10576, SmD1, Jheh2, pyd-RJ, Thd1-RA, Doc1, Eb1-RF, CG31522, CG15020, CG5149, stj-RB, Teh4, Irk2-RB, Mst27D, unc-45, Cep97, Wnt6, Mst84Da, CG4611,
ND-23, CG5390, CG8870, CG11352-RD, TRAM, Tim8, px, AdamTS-A, CG18170, ckd, dac, Hrb87F, eEF1alpha1, otk2, ftz-f1, tzn, slmb, Mics1, Pop4, MED21, dro4-RA, CG1602, CG1492, dpp, Con,
Cpsf160, CG9641, Vps45, CG3847, lectin-29Ca-RA, Hr51, Rpp25, p120ctn, Dbp73D, Clc, CG11008-RA, DIP-epsilon, Bruce, CG11776-RA, Shab, Hr78, Socs36E, CG14455, CG14609, ths, phu, Klp67A, sicily, mxc-RA, CG18065-RA,
SelR, Sfxn2, CG3036, Gale, Atac2, capt, Sgt1, CG8086, Syn1, Atg18a, Sirt4, TMEM216, shakB, CG13223, CG15820, CG3732, CG43237, bigmax, Treh, CG4945, alpha-Est10, CG17786, Rga, Ufl1, St2,
Fer1, Kat60, bon, CG4554, Taf11, Gbs-76A, Aef1, CG32102, para, Top1, CG31287, hemo, CG42699, Lerp-RA, Ire1, krz, CG15375, Spn88Eb, Sin3A, CG6843, CG43389, Sfmbt, HLH4C, CG13540, ZnT77C,
CG10910, CG4627, CG4318, sand, SRPK-RB, IleRS, RabGGTb, vers, CG17580, CG5376, fiz, Brca2, wuho, CG30484-RA, CG42750, Tsen34, capu, mbc-RA, mun-RB, CG17211, REPTOR, Paris, dlt, CG15279, syd,
MKP-4, bond, CG13168, CG6983, sbr, mRpL40, CG5050, Brd8, Mrtf-RC, CG17078, TrxT, Fem-1, Rab21, EndoA, Cyt-c-p, DIP-beta, slgA, CG32982, hfp, Mal-A3, CG14989, CG14561, CG2865, CG31064-RE, RpL6,
Ubc2, Jhe2, Rbcn-3B, CG13970, CG15247-RA, CG13390, CG31033-RB, DNAlig3, CG9269, CG44569, cype, Lar, DCP2, levy, Ncoa6, CG10866, CadN2, dpr19, CG1847, CG10527, Egfr, CG11983, CG32301, nwk, CG14502,
CG34291, CG8726, CG18549, CG10730, CG14244, eIF3b, Galk, FucTA, MsR1, dgrn, CG10914, ATPsynB, Cyp4aa1, Odj, Rho1, eIF3l, CG13742, CG45105, Axud1, thr, Fas3, p38b, CLIP-190, RanBP3, ItgaPS5,
Psa, CG15771, Snx21, NPFR, CCHa1-R, Pgant6, CG4238, CG17127-RA, CG5265, cactin, Trax-RB, CG45081, eIF3k, pot, CG10175, RpS3A, CG4511, nwk-RA, Alk, CG33232-RA, Tcs6, Tsp29Fb, PGRP-LC, CG45086, chb,
mask, Rbfox1, Arpc2, Jwa, CG10543-RC, Rpn9, ed, Pop5, botv, CG34221, HPS4, Ctr9, Drep2, Ripalpha, CG11068, Ero1L, PIG-N, CG4712, CG32100, Nhe2, CG12493, Mocs1, mamo-RC, CG30289, CG5853,
mRpL11, CG15404, mfas-RO, CG6005, repo, Amyrel, HDAC1, CG7997, RyR, CG2082, unc-13-4A, Pepck2, CG31636-RA, dpr2, CG33695, Ndc80, CG33493, CG10286, Vha14-1, CG42288, CG12769, Bro, CG34398-RA, mTor, CG6753,
eRF1, Gtp-bp, CG9380, CG43103-RA, CG8531, amn, InR, CG6231, Tctp, Dscam1, CG13877-RA, nw, CG32808, alpha4GT1, Max, CG32284, Liprin-gamma, CG32308, PheRS-m, Rrp47, upd1, Aprt, CG11905, endos, cv-2,
nub, hkb, CG30050, CG12099, CG8289, CG10332, Pdf, CG31650, bves, CG42272, Nmda1, acj6, Adat1, Dyro, trr, Mlc-c, Cog3, CG34178-RA, CG11551-RA, Dlg5, mip120, zld, AP-1mu, CG45489, Nep5,
gt, myd, Slob, CG17047, tim, ergic53, Lrrk, Cortactin, CG14414, gce, CG33256-RA, CG18048, CG3575, CG12608, CG32095, Papss-RD, CG4914, Polr1A, shop, CG15246, CG1575, Nep1, CkIIalpha-i3, CG4452, CG12963-RD,
CAHbeta, PPP1R15, E2f2, CG10803, CG11050, hwt, CG11741-RA, Irc, JMJD7, CG30037, ATPsynF, pcx, CG10702, Ranbp16, BomS3, Rab23, Tdrd3, Pvr-RF, cdc2rk-RA, Dcr-2, CG13085, CG13615, CG32425, CysRS, nmo,
mRpL33, GstE10, LanB2, Ssb-c31a, Arf4, AspRS, hb, ct, Nrg, bsh, CG14200-RA, Cont, CG7492, Smyd5, Uros1, CG17752, CG17839, CG2656, CG15208, CG11151, bcn92, geko, Ccdc56, NC2alpha, CG13721,
CG6685, kermit, Scamp, CG1764, CG13390-RA, CG3726, Prosalpha7, Lrch, CG33047, Pal1, SelG, CG13385, CG12607, CG12194, GV1, dor, emb, mab-21, pre-mod(mdg4)-Z, Sara, CG33155, VGAT, CG10298, PGRP-LB, CG11975,
CG34199, CG5558, CG32133-RA, CG13800-RA, IP3K2, CG14646, Leash, CG8765, LanB1, CG14957, Zw10, Obp56f, RpL19, mahe, dod, lig, CG11198-RA, CG11470-RA, CG33626, Coq8, JMJD6, CG16964, CG6791, CG5708, CG31279-RB,
Kal1, Not1-RE, Sox14, Patronin, CG12702, ssp, CG16995, EMC1, Cmpk, Drep3, org-1, CG3702, DIP-zeta, Ptpmeg, PolA1, Coq7, fas, CG13223-RA, CG8149, Dph4, snu, Ppi1, CheB93b, CG15803, CG43102,
RpL36, Lsm11, CG7029, PGAP5, Mks1, Prtl99C, bchs, Antdh, CG13540-RA, Cht5, danr, stumps, Adck1, Hf, bl-RB, CG1571, shg, Rgk3-RC, CG17544, CG6398, SNRPG, CG1628, Gmap, Art7, Caf1-105,
Agpat2, eIF4H1, RpL13, Nrd1, Rnmt, Drsl4, beat-IIIa-RA, CG13252, mRpL20, CadN, mt:CoIII, r-l, Sox21a, CG11076, CG45122, CG33144, Rrp4-RA, t, CG6287, RpL27, Spc105R-RA, Jasper, Cpr76Ba, CG14383, CG13966-RA,
Scsalpha1, MCTS1, CG1894, CG3618, CG14764-RA, sprt, CG15536, Ype, neb, Naa20A, CG17841, CG33932, CG42749, Fum1, CG18596, Tis11, dro2-RA, fray, AstA-R1, CG11658, cranky, CG42588, CG13471, CG32221, CHES-1-like-RA,
crn, Ras64B, lawc, Jon65Aiv, CG32316, UQCR-14, CG11964, Usp47, Mocs2A, Np, Atxn7, CG15639, Rab19, Cyp1, CG34213-RA, slv, bdwf, Uros2, Pex6, stai, CG5068, CG42245, CG1663, MCU, Past1,
row, beat-Ic, Tlk, CG16700, CG7564, scny, CG32264-RB, CG3626, Hrb27C, mge, Ada, polybromo-RA, CG13326, Corin, Cyt-c1, c(3)G, CG5355, CG13449, CG3841, CG8526, l(1)10Bb, Mettl2, Mst57Da, Tbca, bcd,
pigs, Inx5, Atg18b, Akap200, CG5823, Ets97D, Mur2B, CG14990-RA, yata, I-2, CG4267, Acp63F, RpL15, Pex10, CG42331, Arl2, Sirup, CG9898, CG15803-RA, CNMa, Cdc45, CG1998, Argl, CG31784-RA, tyn,
CG15133, CG3777, RpL35-RA, Dus4, CG9451, xmas, chk, CG43203, Rab3-GAP, M6, CG32299, Hydr2, Spt7, Dlip3, Nadk1a, Flacc, CG44837, kkv-RC, CG43163, Rab5, gol, Lerp, SCaMC, PolrMT, beta'COP,
MYPT-75D, hdly, Npc1a, nAChRbeta3, sug, eEF2, CG41452-RA, Prosalpha6, Srrm1, RpL10Ab, CG16812, RpS23, CG34315, Scm, CG7488, CG14456, Mms19, wb, CG6854, Hr38, zf30C, CG5196, Alg1, RanBPM, Dhdds,
CG12477, CG17834, Ppcs, CG5555, Taz, Mkp, CG7546, Pde6, Zip42C.1, CG6470, CCT8, CG8944, CG32720, Pvf3, Chrac-16, cnc, dsx, Idi, eIF2alpha, mld, ArfGAP3, Tmep, toc-RF, velo, svp,
bic, Atpalpha, CG15891-RA, Pak3, CG32458-RA, CG34012-RA, CG2059, Naprt, SLC5A11, Obp99c, bip1, CG42512, wg, sala, CycA, Mtk, CG13775-RA, CG34283, CG7646, CG8100, CG10280, regucalcin-RD, cyr, CG7272, Gbeta76C,
CG13114-RB, Acox57D-p, CG9281, CG34354-RE, l(2)34Fd, sax-RA, slmo, CG43850, l(3)82Fd-RM, CG11409, CG46310, Gasp, L, Mtch, CG31678, puml, hop, CG13698, CG2004, Mco1, side-VII, lncRNA:CR32553, su(w[a]), Gagr, SoxN,
CG46313, CG13603, CG11155, Ppt1, sev, CG6847, CG12914, miple2, CG13353, CG11349, eEF1alpha2, Galphaq, Nup43, CG13038, alph-RE, XRCC1, Cftr, Jupiter, Hsp60A, CG17734, Or42a, l(2)k09022, kek2-RA, Chmp1, nuf,
CG8142, CG32708-RA, Tsp42Ed, sbb, BckdhA, 14-3-3epsilon, CG16736, Mob2, CG16710, RpS27, Or88a, RhoGAPp190, Ugt304A1, CG7443, CG31676, Mhc, slo, Crtc, Irbp, Polr2C, CG14570, Tim9b, CG12848, PIG-F, CG5439,
CG9044, CG4281, AP-2alpha, CG32763-RA, Mpc1, Eglp1, Xe7, CG13170, VepD, lft, for, egr, Jhbp12, dmGlut, trio-RA, CG8788, TpnC25D, Torsin, CG10435, Rubicon, NT1, CG8298, Rsbp15, RpL24, Pif1B,
CG9536, Myc, CtsL4, CG4537, CG14650, put-RA, AcCoAS, swif, Or85a, ari-1, Exn, Rpn6, mt:ND3, CG7101, Bub1, Fancd2, lectin-30A, foi, CG42374-RA, CG5850, Ptp99A, AlkB, Taf3, bib, conv,
CG34396, CG9592, Myo31DF, Vrp1, Pp2A-29B, sina, Atg12, mRpL41, Lac, GstD3, CG1703, CG2246, CG5768, CG12541, ND-B14.5A, CG31999, Apc, Tomosyn, CG42841, CG2921, Mccc1, NetB, BTBD9, CG32846, Hnf4,
stan, Mst84B, CG31126, CG13996, bdl, CG42258, CG7724, Nup153, CG34126, ocm, CG10375, Gyc76C, CG5569, CG34460, Ndf, Rint1, CG3309, Ggt-1, Ptp10D, Ntf-2, CG2887, Su(var)3-9, Wnt4, lz, CG43737,
CG11474, CG44774, RluA-1, mRpS26, Fas2, msn, CG14312, PIG-Wb, dhd, RhoGAP93B, CG7745, CG18265, sbm, ref2-RA, Wwox, Pfdn5, bark, CG3308, AMPKalpha, CG17839-RC, Tnks, pit, jigr1, ng1, CG17574,
yellow-f2, CG9205, CG42353, fw, Kdm3, mt:ND5, CG34313, CG14082, Ppat-Dpck, Actn, RpS27A, DPCoAC, Osi2, CG44085, cass, CG14662, CG14762, ACXD, Cdc14, Sec61gamma, Hydr1, Naus, Spps, mt:ATPase8, CG6106,
nrv2, Eno, RpL11, CG4577, CG8229, CG9416, Svil, Ten-m, CG42663-RB, CG11597-RA, CG33275-RC, lbl, CG30383, sav, Rpt1, PIG-C, CG6443, dlp, pico, Taf9, Cpr64Ad, Ankrd49, Tsp42Ef, mura-RC, mi,
CG10479, Alp10, ncm, Ide, CG7497, CG14257, pyr, Rtf1, Pex5, RpS13, CG32302-RA, CG11360, Sf3a1, caps, Ca-beta, RpS25, Remo, Mmp2, alpha-Est1, CG13833, CARPB, Prosalpha3, eff, ATP8B, Aduk,
Idgf3, cdi, CG5860, CG32016-RC, fwd, CG13502-RA, CG15890, chm-RA, CG6083, GalT1, Cpr76Bc, Zip99C, janA, CG6893, Klp10A, thoc7, CG46244, Oatp74D, CG7326, CG34106-RA, Rhp, CG13192, Sox21b, CG33679, Hsp83,
mus101-RA, CG42592, E(Pc), CG10177, Nt5a, gsb, Dup99B, Cubn2, blot-RC, CG43438, hbs-RB, CG18766, Dys, mRpL12, Rrp40, SmB, CG13631, sqz, RtGEF, axo, chif, CycY, CG14764-RB, CG14220, pes,
sky, CG3919, IP3K1, Egm, CG18135-RD, BcDNA.GH05095, NaPi-III, Pef, PI31, mt:ND4L, robo-RB, Vps11, grsm, CG14154-RB, htk, CG18249-RA, a5, CG9632, Ykt6, Sec61alpha, BcDNA.GH02439, Sry-beta, CG42663, CG31141, Orp8,
DnaJ-H, CG31064, Cdc27, Cdk12, KP78a, RhoGAP18B-RD, CG13760-RB, pug, Abd-B, Sec24CD, grn, fln, VhaPPA1-1, fne, CG2176, eag, Arpc3A, CG30389, sNPF, w, qtc, GatA, Drsl3, VhaAC45RP, Pk92B-RC,
Ank, Osi24, kek3, CG34436-RA, mRpL4, Phs, alpha-Est9, GstS1, mgl, CG12713, Msp300, CG17159, Cyp18a1, CG43902, Ppcdc, dl, DIP1-RB, Jhbp14, Sema5c, Bacc, CG7907, ATPsynepsilonL, chico, Nepl17, Cpr23B,
CG3008, CG8841, Cpr65Ax2, CG14864, Traf4, CG43742, RhoU, Hmt-1, Ppt2, pum, CIAPIN1, CG43816, Ccdc85, Prosbeta4R2, Panx, CG12420, snama, jim, ksh, rump, Pep, Targ2, Sytbeta, sel, CG7518,
CG31188, Gr93d, CG31368, CycE, Vrp1-RE, mRpL30, CG5217, CG14796-RA, lbe, Dph1, CG32264, c12.2, MED1, CG3902, CG42541, CG42523, CG13169, nop5, Dronc, CG4768, goe, CG4269, CG31522-RD, PSMG1, CG9215,
Sry-alpha, CG6845, qkr54B, Nop60B, CG1513, CG43191, dpr20, ph-d, CG12951-RA, Neb-cGP, CG12698, Prosbeta5, CG32452, EndoGI, CG15506, p120ctn-RA, RYBP, SdhC, Trc8, CG30427, dmrt93B, asp, CG18327, Ets65A, CG34054,
CG30020, PKD, CG31120-RB, Tango5, Ugt37A3, nrm, Cpr49Aa, CG14932-RB, Aladin, CG16758, CG17047-RA, THG, Ptx1, Ku80, mRpS18A, CG13004, CG17636, CG8389, Capr, GstO1, HemK2, Rme-8-RA, Rab1, baz, CG13014,
CG14710, CG42676, S-Lap2, CG7728, CG10022, Pkc98E, pie, CG18528, CG34015, Poxm, CG32132-RA, CG1116, Uch-L5R, CG31820, CG14817, Tep4, Zdhhc8, CG9599, Gfat2, Prp6, CG12054, CG42464, Fer3HCH, Ccdc114, nrv3,
CG30338, CG11071-RA, CG6015, Letm1, polo, CrzR, Pvf1, beat-Va, SppL, Reph, CG34054-RA, Papss, mts, lncRNA:CR32368, l(3)82Fd-RB, Nmdar1, mTTF, aft, ppl, CG11093-RA, CycT, CG13284-RB, CG34162-RB, Synj, CG13101,
Ank2-RH, CG30050-RB, Nacalpha, Uba1, SAK, RpL36A, mRpL55, Rala, CG6294, Rrp45, prd, CG11398, fd59A, CG11883, Best2, moi, Cp7Fc-RA, CG15465, CG17239, tos, PlexB, CG32463-RA, mof, l(3)76BDm, Rsod,
REG, Kr-h1, CG31028-RC, Phf7, CG34352-RA, CG13894, Fen1, Nprl3, CG6923, E(spl)m2-BFM, CG30379, Reps, CG12278, CG2924, SkpA, CG32313, CG8613, Ubqn, ato, Sdb, ric8a, Six4-RB, CG2225, udd, MED9,
BomS1, Awh, tutl, Acsx2, peb, vas, CG14971, mgr, CG3529, CG32700, CG13739, Fie, atos, CG1979, Sr-CII, Dgkepsilon, ppk9, CG17139, ATPsynO, CG5554, Acp33A, Mp, STUB1, lgs, CG17829-RC
